Organism: Homo sapiens
Source: TransmiR v3, ChIP-seq

Level 1: binding at a predicted promoter (103):
hsa-mir-3180-1, hsa-mir-6732, hsa-mir-3664, hsa-mir-6862-1, hsa-mir-6772, hsa-mir-3605, hsa-mir-6717, hsa-mir-5009, hsa-mir-340, hsa-mir-7-1, hsa-mir-4474, hsa-mir-4256, hsa-mir-6770-2, hsa-mir-661, hsa-mir-491, hsa-mir-3670-4, hsa-mir-4728, hsa-mir-4500, hsa-mir-6862-2, hsa-mir-6770-1, hsa-mir-4485, hsa-mir-9-2, hsa-mir-15a, hsa-mir-3180-2, hsa-mir-569,
hsa-mir-4441, hsa-mir-8057, hsa-mir-548aq, hsa-mir-613, hsa-mir-562, hsa-mir-6507, hsa-mir-6129, hsa-mir-568, hsa-mir-16-1, hsa-mir-3180-4, hsa-mir-4796, hsa-mir-12125, hsa-mir-4696, hsa-mir-3670-2, hsa-mir-4785, hsa-mir-1181, hsa-mir-378h, hsa-mir-597, hsa-mir-11401, hsa-mir-3670-1, hsa-mir-3670-3, hsa-mir-603, hsa-mir-3613, hsa-mir-5093, hsa-mir-153-1,
hsa-mir-6728, hsa-mir-5692c-2, hsa-mir-3162, hsa-mir-4676, hsa-mir-128-1, hsa-mir-6823, hsa-mir-6511a-2, hsa-mir-6835, hsa-mir-9898, hsa-mir-6511a-1, hsa-mir-9-1, hsa-mir-7150, hsa-mir-27a, hsa-mir-4793, hsa-mir-208b, hsa-mir-4440, hsa-mir-4731, hsa-mir-582, hsa-mir-12136, hsa-mir-7-3, hsa-mir-6762, hsa-mir-107, hsa-mir-4473, hsa-mir-624, hsa-mir-4669,
hsa-mir-6511a-4, hsa-mir-548s, hsa-mir-642a, hsa-mir-5089, hsa-mir-486-1, hsa-mir-130a, hsa-mir-3145, hsa-mir-5094, hsa-mir-601, hsa-mir-23a, hsa-mir-3180-3, hsa-mir-2467, hsa-mir-24-2, hsa-mir-4451, hsa-mir-4724, hsa-mir-1302-3, hsa-mir-6770-3, hsa-mir-6124, hsa-mir-3132, hsa-mir-7161, hsa-mir-608, hsa-mir-1289-1, hsa-mir-4442, hsa-mir-4741, hsa-mir-1302-10,
hsa-mir-4666a, hsa-mir-626, hsa-mir-6859-2

Level 2: binding at a promoter supported by high-throughput data (41):
hsa-mir-101-1, hsa-mir-1253, hsa-mir-1281, hsa-mir-1284, hsa-mir-1539, hsa-mir-182, hsa-mir-183, hsa-mir-2909, hsa-mir-30b, hsa-mir-30d, hsa-mir-3139, hsa-mir-3178, hsa-mir-3191, hsa-mir-3193, hsa-mir-326, hsa-mir-3646, hsa-mir-3651, hsa-mir-3655, hsa-mir-3666, hsa-mir-3671, hsa-mir-3680-1, hsa-mir-375, hsa-mir-3921, hsa-mir-4270, hsa-mir-4774,
hsa-mir-490, hsa-mir-5000, hsa-mir-5001, hsa-mir-5584, hsa-mir-5682, hsa-mir-6070, hsa-mir-629, hsa-mir-6512, hsa-mir-6792, hsa-mir-6809, hsa-mir-6827, hsa-mir-6859-3, hsa-mir-6866, hsa-mir-6872, hsa-mir-8063, hsa-mir-96

Transcription factor: ZNF865 (zinc finger protein 865)
